Organism: Homo sapiens
Source: Human Phenotype Ontology gene annotations

Genes with this phenotype in their diseases (1):
- GLA (galactosidase alpha): Fabry disease (OMIM:301500); Fabry disease (ORPHA:324, very frequent)

Phenotype: Decreased alpha-galactosidase A activity
Activity of the enzyme alpha-galactosidase below the lower limit of normal.
Identifier: HP:0034864
Parent terms: is a Abnormal circulating enzyme concentration or activity
